EPHA10 (EPH receptor A10)
Homo sapiens, KEA3, STRING.bind library

Content: physical partners from STRING

Interacting proteins (25):
A1BG-AS1, ADAM10, BIRC6, CASK, CDH1, DLG5, EFNA1, EFNA2, EFNA3, EFNA4, EFNA5, EFNB1, EFNB2, EFNB3, GRAP, GRAP2, GRAPL, GRB2, GRID2IP, IGDCC3, LNX1, MAGI3, PATJ, PDZD2, SGK3
